GATOR1 complex
Caenorhabditis elegans, Gene Ontology annotations

A GTPase-activating protein (GAP) complex that regulates TORC1 signaling by interacting with the Rag GTPase. In human, the GATOR1 complex consists of DEPDC5, NPRL2, and NPRL3. In S. cerevisiae, this complex is referred to as SEACIT and contains the Iml1p, Npr2p, and Npr3p proteins.

Identifier: GO:1990130
Synonyms: IML1 complex; SEACIT complex
Parent terms: is a protein-containing complex; part of Seh1-associated complex
Aspect: cellular component
Evidence codes: IBA biological aspect of ancestor

Genes annotated directly (2):
- nprl-3 (GATOR complex protein NPRL3): part of, IBA
- nprl-2 (Nitrogen permease regulator 2): part of, IBA
